# ribonuclease activity

Organism: Mus musculus
Source: miEAA, miRPathDB GO Molecular function mature

microRNAs (4):
mmu-miR-222-3p, mmu-miR-206-3p, mmu-miR-33-5p, mmu-miR-1a-3p
